Kinase: NEK8 (NIMA related kinase 8)
Species: Homo sapiens
Database: KEA3, ARCHS4.coexp library
Content: genes co-expressed with the kinase across public RNA-seq samples

Co-expressed genes (300):
PUS1, CNNM2, SLITRK5, MRPS17P1, SFI1, C5AR2, MIXL1, KLRB1, RPS6KA6, ZBTB8B, ZNG1E, MYADML, ZNF397, PTGR3, ZNF843, MTND4P35, COMMD4, ZNF383, CHST6, CA5A, IGHD6-6, CFAP74, SPATA17, LYPD4, RHD,
DNASE1, ACBD7, ELOCP13, MARVELD2, METTL2A, ZNF66, EMX2, KCNJ2, LRTOMT, TRIM60P10Y, MTCO1P22, LIN52, OLA1P2, FAM221A, TRDD1, BCAS4, CLN3, ATP1A4, CDKL1, TMEM266, SHOX, IGHD1OR15-1A, CACNA1A, PRSS27, BTBD7P1,
IGHD4-4, TFAP4, FAM124A, ZNF414, IGHD5-24, PDGFA, RPSAP48, IGHD1-26, CCNB3P1, ALG14, UBE2V1P7, KIF6, ZNF382, TSPAN10, MARCKSL1P2, CHST12, TBXA2R, MTND4P24, IGHD1-7, AMD1P4, RPL21P135, ABHD1, ZNF785, MYO15A, ZNF320,
HMGN1P14, ZNF101, CATSPERG, CEACAM22P, IGHD2-21, CNR2, ZNF554, APOBEC3D, PPARA, ZNF716, IGHD4-11, GEMIN6, LIPH, GPR82, PKD1L2, BPNT1, TTC39C, OPA3, NOG, RPL3P2, ZNF90, MORN3, MYO3B, GFOD1, TRIM73,
IGHVIII-22-2, PPIL6, ZNF674, MDS2, NMNAT1, MTCYBP18, PRR19, TMEM213, IGHD1OR15-1B, RHOXF2B, YWHAEP2, IGHV1OR16-2, SPATA4, GPR35, SLC26A8, H2BC26, IGHD4-23, HERC2P5, RNF168, MARVELD3, STPG1, USP8, DAND5, GDPGP1, ZNF70,
SCLY, IGHD7-27, RPS14P8, ZNG1C, IGHD6-13, TCF23, RPS6KA5, ZNF774, ZNF527, HCAR1, ATP5F1EP2, NTNG1, RBM22P2, HYPK, IGHD1-14, ZNF506, PLAG1, NPFFR1, AFMID, ELOCP11, TAF8, RAD52, SLC60A2P1, ANKS4B, CACNA1D,
ZNF26, USP9YP24, ZSWIM1, RBMY2UP, PSPN, HS3ST1, IDO2, LRRC74B, BCDIN3D, IGHD5OR15-5B, IGLJ4, MAST4, ZBTB8A, TMEM68, HTATSF1P1, SH2D3A, ZNF665, FAM184B, LPIN3, ZDHHC24, SPACA6, TLCD2, IGHVIII-25-1, NDUFV3, SUZ12P1,
ARID3A, ZC3H12D, MTCO1P2, RNF122, IGHD5-5, PTGIR, MTND4P30, IGHD5OR15-5A, PCDHB1, IZUMO2, IGHD4-17, MPV17L, RDH13, HEPACAM, ELOCP9, PDE11A, HNRNPA1P54, IHO1, SLC25A45, GTF2IRD2, NUGGC, RAB12, TRIM72, PCDHGA6, IGHD5-12,
RHBG, IGHD4OR15-4A, TSLIG1, ZC3H8, AP4S1, SP110, PDZD7, RPS6P20, USHBP1, LRRC57, KLLN, ABCB5, ZNF333, ZNF793, IGHD6-19, RILPL1, TNFSF13B, HERC2P8, ZNF969P, APOOL, SLC52A1, ADGRD2, TSPY16P, LDHBP1, TRDD2,
KCTD19, CRPPA, SLC36A2, FBXO48, AKAP5, U2AF1L4, SLC2A4, TRDD3, FAAP24, VRK3, ELOCP15, ZNF688, PDE4C, IGHVII-67-1, RGS9, RBFOX3, FADS3, ZNF557, RPLP0P2, SPIRE2, IGHD1-1, ELOCP8, CEP43, MIX23, IGHD3OR15-3A,
PGBD4, NEUROD2, ZNF726, IGHD5-18, ZBTB25, SCAND2P, XPNPEP3, CCDC170, SNX22, AMFR, TSLIG3C, OR7D2, ETFBKMT, ZNF556, MOGAT3, NIFKP4, TSPY21P, TRBD1, KIR3DX1, OLA1P3, HMGB1P39, DCUN1D3, IGHD1-20, ZNF891, GPLD1,
PLD5, MINAR2, TRIM41, IGHD3OR15-3B, EEF1A1P9, NMTRS-TGA3-1, CDY8P, IGHD4OR15-4B, IGHD6-25, ELOCP16, SLC25A48, MTFMT, MTHFD2P1, DIS3L, GTF2H5, KRTAP5-14P, LRRC37A, HNRNPA1P40, OPRD1, KCNG4, LRTM1, ZNF713, SULT1A1, ZNF8, SLC35E3
